Organism: Mus musculus
Source: TFLink, small-scale evidence

Targets (1):
- E2f1 (E2F transcription factor 1): inferred by curator [TRRUST]; PMID 29087512, 18202719

Transcription factor: E2f8 (E2F transcription factor 8)
